Organism: Homo sapiens
Source: miEAA, miRPathDB GO Biological process mature

microRNAs (2):
hsa-miR-155-3p, hsa-miR-34a-5p

microRNA set: negative regulation of helicase activity
